Organism: Mus musculus
Source: Gene Ontology annotations
Aspect: molecular function
Evidence codes: IEA electronic annotation; ISO sequence orthology; ISS sequence or structural similarity

Genes annotated directly (1):
- Dus1l: enables, ISS; IEA; ISO

GO term: tRNA-dihydrouridine17 synthase activity
Catalysis of the reaction: a 5,6-dihydrouracil17 in tRNA + NAD(P) = H+ + a uracil17 in tRNA + NAD(P)H.
Identifier: GO:0102263
Parent terms: is a tRNA dihydrouridine synthase activity
